microRNA set: Kcnn1
Species: Mus musculus
Database: miEAA, miRTarBase mature

microRNAs (7):
- mmu-miR-150-5p
- mmu-miR-3110-5p
- mmu-miR-343
- mmu-miR-3473c
- mmu-miR-5125
- mmu-miR-5127
- mmu-miR-698-3p
